Disease: autoimmune polyendocrine syndrome type 1
Species: Homo sapiens
Database: GenCC gene-disease validity submissions
Identifier: MONDO:0009411

Genes (1):
- AIRE (autoimmune regulator): moderate (autosomal dominant, Ambry Genetics); definitive (autosomal recessive, ClinGen) PMID:11854172 PMID:12376594; strong (autosomal recessive, Genomics England PanelApp); strong (autosomal recessive, Labcorp Genetics (formerly Invitae)) PMID:2348835 PMID:11524731; 7 more
